PD082263
Homo sapiens, Probes & Drugs

Targets (9):
- ABL1 (ABL proto-oncogene 1, non-receptor tyrosine kinase): biochemical pActivity 6.32
- AKT1 (AKT serine/threonine kinase 1): biochemical pActivity 5.19
- BRAF (B-Raf proto-oncogene, serine/threonine kinase): biochemical pActivity 5.14
- EGFR (epidermal growth factor receptor): biochemical pActivity 5.27
- EPHA2 (EPH receptor A2): biochemical pActivity 5.28
- EPHA3 (EPH receptor A3): biochemical pActivity 5.5
- LYN (LYN proto-oncogene, Src family tyrosine kinase): biochemical pActivity 5.62
- MAPK9 (mitogen-activated protein kinase 9): biochemical pActivity 8.52
- RAF1 (Raf-1 proto-oncogene, serine/threonine kinase): biochemical pActivity 6.06
